Organism: Pseudomonas aeruginosa PAO1
Source: Gene Ontology annotations
Aspect: molecular function
Evidence codes: IEA electronic annotation

Genes annotated directly (3):
- cobD (cobalamin biosynthesis protein CobD): enables, IEA
- PA1271 (tonB-dependent receptor): enables, IEA
- cobQ (cobyric acid synthase): enables, IEA

GO term: ABC-type vitamin B12 transporter activity
Enables the transfer of a solute or solutes from one side of a membrane to the other according to the reaction: vitamin B12(out) + ATP + H2O = ADP + an vitamin B12(in) + H+ + phosphate. Vitamin B12 is alkylcob(III)alamin.
Identifier: GO:0015420
Synonyms: ATP-dependent vitamin B12 transmembrane transporter activity; ATPase-coupled cobalamin transmembrane transporter activity; cobalamin ABC transporter; vitamin B12 ABC transporter activity
Parent terms: is a vitamin transmembrane transporter activity; is a ABC-type transporter activity
